Organism: Mus musculus
Source: miEAA, miRWalk GO mature

microRNAs (7):
- mmu-miR-9-5p
- mmu-miR-34b-5p
- mmu-miR-17-5p
- mmu-miR-149-5p
- mmu-miR-362-5p
- mmu-miR-758-3p
- mmu-miR-26a-5p

microRNA set: GO0016628 oxidoreductase activity acting on the ch ch group of donors nad or nadp as acceptor
